arrhythmogenic right ventricular dysplasia 12
Danio rerio, Alliance of Genome Resources disease annotations

An arrhythmogenic right ventricular dysplasia that has material basis in heterozygous mutation in the gene encoding junction plakoglobin (JUP) on chromosome 17q21.

Identifier: DOID:0110083
Synonyms: arrhythmogenic right ventricular cardiomyopathy 12; ARVC12; ARVD12; familial arrhythmogenic right ventricular dysplasia 12
Parent terms: is a arrhythmogenic right ventricular cardiomyopathy; is a autosomal dominant disease
Evidence codes: IEA electronic annotation

Associated genes (2):
- jupb (junction plakoglobin b): implicated via orthology, IEA based on JUP (Hsa), Jup (Mmu)
- jupa (junction plakoglobin a): implicated via orthology, IEA based on JUP (Hsa), Jup (Mmu)
